# Donohue syndrome

Organism: Homo sapiens
Source: Alliance of Genome Resources disease annotations
Evidence codes: IAGP association of genotype and phenotype; IEA electronic annotation

A syndrome that is characterized by protuberant and low-set ears, flaring nostrils, thick lips, enlarged secondary sex organs and overwhelming insulin resistance and has material basis in mutation within the INSR gene causing abnormalities in the insulin receptor.

Associated genes (1):
- INSR (insulin receptor): implicated, IAGP | implicated via orthology, IEA based on Insr (Mmu)

Identifier: DOID:0050470
Synonyms: leprechaunism; leprechaunism syndrome
Parent terms: is a autosomal recessive disease; is a syndrome; is a Multiple Abnormalities; is a Craniofacial Abnormalities; is a diabetes mellitus
